Organism: Mus musculus
Source: Gene Ontology annotations
Aspect: cellular component
Evidence codes: IEA electronic annotation; TAS traceable author statement

Genes annotated directly (3):
- Lama3 (laminin, alpha 3): part of, TAS PMID:21421915; IEA
- Lamb3 (laminin, beta 3): part of, TAS PMID:21421915; IEA
- Lamc2 (laminin, gamma 2): part of, TAS PMID:21421915; IEA

GO term: laminin-3B32 trimer
A laminin complex composed of alpha3B, beta3 and gamma2 polypeptide chains.
Identifier: GO:0061801
Synonyms: laminin 3B32 complex; laminin-5B complex
Parent terms: is a laminin trimer
